# atrial endocardium

Organism: Danio rerio
Source: FishEnrichr library Phenotype GeneRIF Predicted zscore
Set type: genes predicted for the term from their co-expression with genes already linked to it

Genes (80):
- lama1 (laminin subunit alpha 1)
- ephb4a (eph receptor B4a)
- zfpm1 (zinc finger protein, FOG family member 1)
- wls (Wnt ligand secretion mediator)
- cdon (cell adhesion associated, oncogene regulated)
- nkx2.7 (NK2 transcription factor related 7)
- adgra2 (adhesion G protein-coupled receptor A2)
- gli2b (GLI family zinc finger 2b)
- sulf1 (sulfatase 1)
- tcf3a (transcription factor 3a)
- cdh2 (cadherin 2, type 1, N-cadherin (neuronal))
- efemp2a (EGF-like fibulin extracellular matrix protein 2a)
- epha4a (eph receptor A4a)
- meis1b (Meis homeobox 1 b)
- myh10 (myosin, heavy chain 10, non-muscle)
- amotl2a (angiomotin like 2a)
- lamb1a (laminin subunit beta 1a)
- ephb4b (eph receptor B4b)
- sox9a (SRY-box transcription factor 9a)
- boc (BOC cell adhesion associated, oncogene regulated)
- fras1 (Fraser extracellular matrix complex subunit 1)
- fzd2 (frizzled class receptor 2)
- tfap2c (transcription factor AP-2 gamma (activating enhancer binding protein 2 gamma))
- frem3 (Fras1 related extracellular matrix 3)
- greb1 (growth regulating estrogen receptor binding 1)
- flt4 (fms related receptor tyrosine kinase 4)
- zbtb16a (zinc finger and BTB domain containing 16a)
- gpc4 (glypican 4)
- sfrp2 (secreted frizzled-related protein 2)
- igf2bp1 (insulin like growth factor 2 mRNA binding protein 1)
- foxc1a (forkhead box C1a)
- plod1a (procollagen-lysine, 2-oxoglutarate 5-dioxygenase 1a)
- wnt3a (wingless-type MMTV integration site family, member 3A)
- meis3 (myeloid ecotropic viral integration site 3)
- dag1 (dystroglycan 1)
- col4a5 (collagen type IV alpha 5 chain)
- lfng (LFNG O-fucosylpeptide 3-beta-N-acetylglucosaminyltransferase)
- fgfr1a (fibroblast growth factor receptor 1a)
- arf1 (ARF GTPase 1)
- meox1 (mesenchyme homeobox 1)
- vangl2 (VANGL planar cell polarity protein 2)
- creb3l2 (cAMP responsive element binding protein 3 like 2)
- col4a6 (collagen, type IV, alpha 6)
- hoxb1a (homeobox B1a)
- fgfr2 (fibroblast growth factor receptor 2)
- ntn2 (netrin 2)
- cxcl12b (C-X-C motif chemokine ligand 12b)
- ptch2 (patched 2)
- alcama (activated leukocyte cell adhesion molecule a)
- smarca4a (SWI/SNF related BAF chromatin remodeling complex subunit ATPase 4a)
- rock2a (rho-associated, coiled-coil containing protein kinase 2a)
- col1a1a (collagen, type I, alpha 1a)
- lrp5 (low density lipoprotein receptor-related protein 5)
- serpinh1b (serpin peptidase inhibitor, clade H (heat shock protein 47), member 1b)
- hoxd4a (homeobox D4a)
- dld (deltaD)
- smo (smoothened, frizzled class receptor)
- wnt5b (wingless-type MMTV integration site family, member 5b)
- vclb (vinculin b)
- fzd7a (frizzled class receptor 7a)
- sec31a (SEC31 homolog A, COPII coat complex component)
- hmcn2 (hemicentin 2)
- yap1 (Yes1 associated transcriptional regulator)
- pdgfra (platelet-derived growth factor receptor, alpha polypeptide)
- nrarpa (NOTCH regulated ankyrin repeat protein a)
- frem1b (Fras1 related extracellular matrix 1b)
- gli2a (GLI family zinc finger 2a)
- lama5 (laminin subunit alpha 5)
- flncb (filamin C, gamma b (actin binding protein 280))
- col18a1a (collagen type XVIII alpha 1 chain a)
- foxc1b (forkhead box C1b)
- mmp15b (matrix metallopeptidase 15b)
- znf503 (zinc finger protein 503)
- notch3 (notch receptor 3)
- slit3 (slit homolog 3 (Drosophila))
- ajuba (ajuba LIM protein)
- gli1 (GLI family zinc finger 1)
- lpp (LIM domain containing preferred translocation partner in lipoma)
- jam3b (junctional adhesion molecule 3b)
- itga8 (integrin subunit alpha 8)
